Organism: Homo sapiens
Source: Enrichr library ARCHS4 IDG Coexp
Set type: genes whose expression correlates most with the named gene across public RNA-seq samples
Resource: http://amp.pharm.mssm.edu/archs4

Genes (299):
TGM2 SAG TSPAN10 RPL7P42 ABCA4 LRAT RP5-1142J19.2 SLC22A8 CST3 PSMC1P4 VPS35L RCVRN CRX SKP1 CICP12 FRZB PENK PDE6A SLC39A12 SLC4A5 KRASP1 RLBP1 PLA2G5 TEX2 RP11-1198D22.1
EFEMP1 CLIC6 RDH12 LZTFL1 MTND5P26 SLC10A7 TRMT1L CHADL SERPINE3 NR1D1 NRL PCBP3 OCLM COL8A2 CTD-2033A16.2 RFC1 DNAJC19P6 CLINT1 SLC2A12 RBL1 BEST1 GNB3 ABI3BP AC066692.3 BOC
DPEP3 C1S ROM1 MYO7A DRD4 CNGB3 TULP1 RPL23AP45 PTPN13 EGFL6 VAT1L RP11-59H7.1 SNRNP40 RDH8 TMEM98 METTL15 PRPH2 DHODH SLC16A8 RP5-836E8.1 TIMP3 ENPP6 GNAT1 AIPL1 RAX2
TYW3 RP11-568K15.1 ZRANB3 CDC42EP4 RGS9BP GUCA1A PLTP PTGDS CRTAC1 CPXM2 NR2E3 IL33 RASL12 QRICH2 NCCRP1 HNRNPA1P26 CNGB1 GUCA1C BCO1 OR2D3 RPL12P28 CAB39P1 ITGB8 CLDN19 ENPP2
MTCYBP32 APOD SFRP5 RS1 MTCO1P28 ZNF137P RP11-15E18.5 NELL2 CALM2P1 RCAN2 SLC6A20 COPS7A ZBTB8OSP2 ANO2 RGPD4 HNRNPA1L2 CSPG5 AEBP1 CPLX3 CNDP1 CTC-563A5.4 PITX2 RP11-252I14.2 FMOD RBP3
PITPNA MLLT10P1 RNF113A CPLX4 PSMA6 TSNAX-DISC1 PDE6B RSU1P1 JCAD IQCB1 SCARA5 RPL22P18 WNT5A FOXP3 USH2A GRK1 PRCD PHB1P6 RAD51 FGF7 ENPP5 TTR CABP5 AC013410.1 NXF3
PDE6H PAQR4 PRH1-PRR4 CDCA7 ZNF385A GOLGA8DP KCNJ13 PDE6G SFXN2 ADTRP PLAC9 RPE65 PI16 AC003002.4 GNGT1 C1R SEC63 UBE4A ARR3 DEPP1 RPP40 POLR2B OGN DTX2P1 FOXC1
PPP1R14BP2 AC005014.5 ABCF2 PLCG2 PCARE MFAP3L SLC1A7 IMPG2 RP11-618P13.1 SLC23A2 PPP1R2P6 SLC6A13 CACNA1F ZNF630 DPPA2P1 SERPING1 THADA NPIPB8 EPB41L2 RPL18AP7 METTL15P1 SMOC2 KRT18P60 MAK CHORDC1
GUCA1B STRA6 TMEM156 LRP8 RDH5 PLPP1 STRIP2 RP11-296O14.2 CTA-331F8.1 NFYAP1 MXRA7 ADCK1 RGR VIT C1QTNF5 RNF217 C1QB PLEKHB1 RAMP2 ST6GALNAC2 SORT1 SMARCC2 LYVE1 C2orf66 INPP5K
THSD4 SLC24A1 ABCG4 PRELP KCNV2 CABP4 RAMP3 AC003005.4 SEC14L2 MPZ RP11-729L2.2 CEP44 TBCAP2 COG2 PDC EREG VSX2 SAMD7 STAG3L4 RP1L1 RTBDN PHB1P5 TLCD4 MYOC UNC119
CHRNA3 CDHR1 TAFA3 TREX2 MARF1 PCDHGA2 IMPG1 SNTB2 ECRG4 RBP1 ESRRB PLPP5 RP1-21O18.3 PLA2G2A RP1 CXorf65 CDK19 HCN1 CTD-2540L5.9 CNGA1 RP11-312J18.3 MYRIP RP3-472M2.2 RPS3P2 TRPM3
THBS4 SOD3 SERPINF1 BLZF1 TMEM72 OCLN ANGPTL7 ST3GAL5 EDN3 GUCY2D PRIM1 TECTB RHO MAGEH1 LRIT2 CTSD GORASP2 TM2D2 RP11-591L14.1 HNRNPA3P10 RORB RBM48P1 CCL26 FHIT

Gene list: RRH IDG GPCR ARCHS4 coexpression
